Gene list: LINC02570
Species: Homo sapiens
Database: Enrichr library lncHUB lncRNA Co-Expression
Set type: genes whose expression correlates most with the named gene across public RNA-seq samples
Resource: https://amp.pharm.mssm.edu/lnchub/

Genes (100):
MSH6 UQCRHL ZFP57 L1TD1 TEAD4 ZNF723 CCDC77 FANCE CDC25A UTF1 MRS2 YARS2 TRIML2 ORC1 HMGA1 POU5F1B ZSCAN10 ZYG11A UMPS GDF3 TPI1 FOXH1 DPPA2 OIP5 HESX1
SLC7A3 CRIPTO CR1L FRAT2 KHDC1L CKS1B DND1 DPPA3 CFAP95 RAD54L ZNF878 TPRX1 PRDM14 LIN28B TERF1 ARGFX TRIM64B KIF2C ZNF398 DLGAP5 ZFP42 CDC20 HES3 MRPL51 POU5F1
DNMT3B MAD2L2 ARID3B TRIM75 NODAL USP44 PKP1 ZIC3 SINHCAF NUDT15 CENPA WDR53 HOXB1 LIN28A TRIM71 GBX2 SEPHS1 JARID2 RAD51AP1 DNMT3L TNFRSF8 KLRG2 DPPA4 TRIM64 CDX4
TRIM60 TLE7 MAGOHB ITFG2 ZNF600 KLF18 UPP1 MAGOH IGF2BP1 SERPINB9 NOP2 KLK8 DNAJB6 TUBA1C NLRP2 DCAF4 CDCA3 DDX47 NLRP7 TBC1D23 USP28 CDCA4 C14orf39 KLF17 TENT5B
